Organism: Homo sapiens
Source: Enrichr library lncHUB lncRNA Co-Expression
Set type: genes whose expression correlates most with the named gene across public RNA-seq samples
Resource: https://amp.pharm.mssm.edu/lnchub/

Genes (100):
- ADNP2 (ADNP homeobox 2)
- ANAPC1 (anaphase promoting complex subunit 1)
- ANKRD11 (ankyrin repeat domain 11)
- ANKRD17 (ankyrin repeat domain 17)
- ANKRD52 (ankyrin repeat domain 52)
- ASXL2 (ASXL transcriptional regulator 2)
- B3GALNT2 (beta-1,3-N-acetylgalactosaminyltransferase 2)
- B3GALT9 (beta-1,3-galactosyltransferase 9)
- BAZ2A (bromodomain adjacent to zinc finger domain 2A)
- CASTOR2 (cytosolic arginine sensor for mTORC1 subunit 2)
- CDC42BPB (CDC42 binding protein kinase beta)
- CHAMP1 (chromosome alignment maintaining phosphoprotein 1)
- CLSPN (claspin)
- CMTM1 (CKLF like MARVEL transmembrane domain containing 1)
- CNOT1 (CCR4-NOT transcription complex subunit 1)
- CRACD (capping protein inhibiting regulator of actin dynamics)
- CREBBP (CREB binding lysine acetyltransferase)
- CSNK2A3 (casein kinase 2 alpha 3)
- DCAF1 (DDB1 and CUL4 associated factor 1)
- DCP1A (decapping mRNA 1A)
- DDX46 (DEAD-box helicase 46)
- DHX9 (DExH-box helicase 9)
- DOT1L (DOT1 like histone lysine methyltransferase)
- DYNC1H1 (dynein cytoplasmic 1 heavy chain 1)
- EIF3A (eukaryotic translation initiation factor 3 subunit A)
- EP300 (EP300 lysine acetyltransferase)
- EP400 (E1A binding protein p400)
- FAM120A (family with sequence similarity 120 member A)
- FAM120A2P (family with sequence similarity 120A2, pseudogene)
- FBXL14 (F-box and leucine rich repeat protein 14)
- FBXL18 (F-box and leucine rich repeat protein 18)
- FOXK1 (forkhead box K1)
- FOXO3B (forkhead box O3B)
- GBF1 (golgi brefeldin A resistant guanine nucleotide exchange factor 1)
- GCN1 (GCN1 activator of EIF2AK4)
- GNL3L (G protein nucleolar 3 like)
- GPATCH8 (G-patch domain containing 8)
- HARBI1 (harbinger transposase derived 1)
- HASPIN (histone H3 associated protein kinase)
- HCFC1 (host cell factor C1)
- HUWE1 (HECT, UBA and WWE domain containing E3 ubiquitin protein ligase 1)
- INCENP (inner centromere protein)
- INO80 (INO80 complex ATPase subunit)
- KLHL11 (kelch like family member 11)
- LARP1 (La ribonucleoprotein 1, translational regulator)
- MED12 (mediator complex subunit 12)
- MFSD11 (major facilitator superfamily domain containing 11)
- MIDEAS (mitotic deacetylase associated SANT domain protein)
- MROH8 (maestro heat like repeat family member 8)
- MTOR (mechanistic target of rapamycin kinase)
- NCOA6 (nuclear receptor coactivator 6)
- NCOR2 (nuclear receptor corepressor 2)
- NUP153 (nucleoporin 153)
- NUP188 (nucleoporin 188)
- NUP98 (nucleoporin 98 and 96 precursor)
- OTUD4 (OTU deubiquitinase 4)
- PATL1 (PAT1 homolog 1, processing body mRNA decay factor)
- PCNX3 (pecanex 3)
- PDPK1 (3-phosphoinositide dependent protein kinase 1)
- PLEC (plectin)
- POLR1A (RNA polymerase I subunit A)
- POM121C (POM121 transmembrane nucleoporin C)
- POMK (protein O-mannose kinase)
- POTEE (POTE ankyrin domain family member E)
- PRDM10 (PR/SET domain 10)
- PRPF8 (pre-mRNA processing factor 8)
- PRR12 (proline rich 12)
- PRRC2A (proline rich coiled-coil 2A)
- PRRC2B (proline rich coiled-coil 2B)
- PUM1 (pumilio RNA binding family member 1)
- RBM14 (RNA binding motif protein 14)
- RELL1 (RELT like 1)
- RNF111 (ring finger protein 111)
- SAP130 (Sin3A associated protein 130)
- SEC24B (SEC24 homolog B, COPII component)
- SETD1B (SET domain containing 1B, histone lysine methyltransferase)
- SLC35E2A (solute carrier family 35 member E2A (pseudogene))
- SMARCA5 (SNF2 related chromatin remodeling ATPase 5)
- SNRNP200 (small nuclear ribonucleoprotein U5 subunit 200)
- SON (SON DNA and RNA binding protein)
- SP2 (Sp2 transcription factor)
- SPEN (spen family transcriptional repressor)
- SRCAP (Snf2 related CREBBP activator protein)
- TEX22 (testis expressed 22)
- TMED7-TICAM2 (TMED7-TICAM2 readthrough)
- TMEM131 (transmembrane protein 131)
- TMPPE (transmembrane protein with metallophosphoesterase domain)
- TNRC18 (trinucleotide repeat containing 18)
- TRAPPC10 (trafficking protein particle complex subunit 10)
- URB2 (URB2 ribosome biogenesis homolog)
- USP10 (ubiquitin specific peptidase 10)
- USP38 (ubiquitin specific peptidase 38)
- USP42 (ubiquitin specific peptidase 42)
- ZBTB7A (zinc finger and BTB domain containing 7A)
- ZC3HAV1L (ZC3HAV1 like)
- ZFP91-CNTF (ZFP91-CNTF readthrough (NMD candidate))
- ZNF142 (zinc finger protein 142)
- ZNF699 (zinc finger protein 699)
- ZNF805 (zinc finger protein 805)
- ZZEF1 (zinc finger ZZ-type and EF-hand domain containing 1)

Set: SMARCA5-AS1
